Organism: Homo sapiens
Source: Human Phenotype Ontology gene annotations

Genes with this phenotype in their diseases (1):
- FGFR2 (fibroblast growth factor receptor 2): FGFR2-related bent bone dysplasia (ORPHA:313855, very frequent)

Phenotype: Incomplete ossification of pubis
Failure to complete ossification (maturation and calcification) of the pubic bone.
Identifier: HP:0030042
Parent terms: is a Abnormal ossification of the pubic bone
